Organism: Mus musculus
Source: Alliance of Genome Resources disease annotations
Evidence codes: IEA electronic annotation; TAS traceable author statement

Associated genes (1):
- Cat (catalase): implicated via orthology, IEA based on CAT (Hsa)

Shown not to apply (1):
- Cat : not implicated, TAS (Cat<b>) PMID:6058079

Disease: acatalasia
A peroxisomal disease characterized by loss of catalase activity in erythrocytes that has material basis in homozygous mutation in the CAT gene on chromosome 11p13.
Identifier: DOID:2582
Synonyms: acatalasemia; Acatalasemia Japanese Type; Acatalasemia Swiss Type; Catalase Deficiencies; Catalase Deficiency; CAT-RELATED CONDITION
Parent terms: is a peroxisomal disease
